respiratory burst
Danio rerio, Gene Ontology annotations

A phase of elevated metabolic activity, during which oxygen consumption increases; this leads to the production, by an NADH dependent system, of hydrogen peroxide (H2O2), superoxide anions and hydroxyl radicals.

Identifier: GO:0045730
Synonyms: metabolic burst; oxidative burst
Parent terms: is a metabolic process
Child terms with annotated genes: respiratory burst involved in defense response (2)
Aspect: biological process
Evidence codes: IEA electronic annotation

Genes annotated directly (1):
- ncf4 (neutrophil cytosolic factor 4): involved in, IEA

Further genes annotated to more specific terms (2):
cftr, cybc1
